retinitis pigmentosa 79
Mus musculus, Alliance of Genome Resources disease annotations

A retinitis pigmentosa that has material basis in heterozygous mutation in the HK1 gene on chromosome 10q22.

Identifier: DOID:0061108
Synonyms: RP79
Parent terms: is a autosomal dominant disease; is a retinitis pigmentosa
Evidence codes: IEA electronic annotation

Associated genes (1):
- Hk1 (hexokinase 1): implicated via orthology, IEA based on HK1 (Hsa)
